Organism: Danio rerio
Source: FishEnrichr library GO Biological Process 2018
Set type: genes annotated to a Gene Ontology biological process

Genes (11):
blm, mrnip, chek1, dtl, babam2, mre11a, abraxas1, nbn, babam1, ticrr, msh6

Set: G2 DNA damage checkpoint (GO:0031572)
